Organism: Homo sapiens
Source: Gene Ontology annotations
Aspect: biological process
Evidence codes: ISS sequence or structural similarity

Genes annotated directly (1):
- PRAP1 (proline rich acidic protein 1): involved in, ISS

Further genes annotated to more specific terms (4):
ENPP7, CYP8B1, SOAT2, LPCAT3

GO term: positive regulation of intestinal lipid absorption
Any process that activates or increases the frequency, rate or extent of intestinal lipid absorption.
Identifier: GO:1904731
Synonyms: up regulation of intestinal lipid absorption; up-regulation of intestinal lipid absorption; upregulation of intestinal lipid absorption
Parent terms: is a positive regulation of intestinal absorption; is a regulation of intestinal lipid absorption
Regulates: positively regulates intestinal lipid absorption
Child terms with annotated genes: positive regulation of intestinal cholesterol absorption (4)
